# PD182311

Organism: Homo sapiens
Source: Probes & Drugs

Targets (4):
- OPRM1 (opioid receptor mu 1): cellular pActivity 6.61
- OPRK1 (opioid receptor kappa 1): cellular pActivity 6.1
- OPRL1 (opioid related nociceptin receptor 1): cellular pActivity 8.12
- OPRD1 (opioid receptor delta 1): cellular pActivity 6.01
